Organism: Mus musculus
Source: Gene Ontology annotations
Aspect: molecular function
Evidence codes: IBA biological aspect of ancestor; IEA electronic annotation; ISO sequence orthology

Genes annotated directly (1):
- P2ry1: enables, IBA; ISO; IEA

GO term: G protein-coupled ATP receptor activity
Combining with ATP and transmitting the signal across the membrane by activating an associated G-protein; promotes the exchange of GDP for GTP on the alpha subunit of a heterotrimeric G-protein complex.
Identifier: GO:0045031
Parent terms: is a G protein-coupled purinergic nucleotide receptor activity
